microRNA set: GO0042605 peptide antigen binding
Species: Rattus norvegicus
Database: miEAA, miRWalk GO mature

microRNAs (1):
rno-miR-7a-5p
